# prostaglandin receptor activity

Organism: Xenopus tropicalis
Source: Gene Ontology annotations
Aspect: molecular function
Evidence codes: IEA electronic annotation

Combining with a prostaglandin (PG) to initiate a change in cell activity.

Genes annotated directly (2):
- ptger3 (prostaglandin E receptor 3): enables, IEA
- ptger4 (prostaglandin E receptor 4): enables, IEA

Further genes annotated to more specific terms (5):
ptger1, ptgir, ptger2, ptgfr, ptgdr

Identifier: GO:0004955
Parent terms: is a prostanoid receptor activity
Child terms with annotated genes: prostaglandin D receptor activity (1); prostaglandin E receptor activity (4); prostaglandin F receptor activity (1); prostacyclin receptor activity (1)
